# Lymphatic endothelial cell, Lymph node, Breast Cancer

Organism: Mus musculus
Source: CellMarker 2.0
Tissue: Lymph node
Condition: Breast Cancer

Marker genes (4):
- Podoplanin: experiment (PMID 25744065)
- Prox1 (prospero homeobox 1): experiment (PMID 25744065)
- Lyve1 (lymphatic vessel endothelial hyaluronan receptor 1): experiment (PMID 25744065)
- Vegfc (vascular endothelial growth factor C): experiment (PMID 25744065)

Cell Ontology: CL:0002138
Papers: The role of CCL21/CCR7 chemokine axis in breast cancer-induced lymphangiogenesis. Molecular cancer 2015 (PMID 25744065)
